# retinitis pigmentosa 54

Organism: Mus musculus
Source: Alliance of Genome Resources disease annotations
Evidence codes: IEA electronic annotation; TAS traceable author statement

A retinitis pigmentosa that has material basis in mutation in the C2ORF71 gene on chromosome 2p23.

Associated genes (1):
- Pcare (photoreceptor cilium actin regulator): implicated, TAS (Pcare<tm1Kpal>) PMID:25616964 | implicated via orthology, IEA based on PCARE (Hsa)

Identifier: DOID:0110364
Synonyms: C2ORF71 & PCARE-RELATED DISORDERS; PCARE-RELATED DISORDERS; Rod-cone dysplasia 4; RP54
Parent terms: is a retinitis pigmentosa
